regulation of centromeric sister chromatid cohesion (GO:0070602)
Rattus norvegicus, miEAA, GO Annotations indirect mature

microRNAs (1):
- rno-miR-200a-3p
